Organism: Macaca mulatta
Source: Gene Ontology annotations
Aspect: cellular component
Evidence codes: IBA biological aspect of ancestor; IEA electronic annotation

Genes annotated directly (5):
- GRIK2: part of, IBA; IEA
- GRIK3: part of, IBA
- GRIK5: part of, IBA; IEA
- GRIK1: part of, IBA
- GRIK4: part of, IBA; IEA

GO term: kainate selective glutamate receptor complex
An assembly of four or five subunits which form a structure with an extracellular N-terminus and a large loop that together form the ligand binding domain. The C-terminus is intracellular. The ionotropic glutamate receptor complex itself acts as a ligand gated ion channel; on binding glutamate, charged ions pass through a channel in the center of the receptor complex. Kainate receptors are multimeric assemblies of GluK1-3 (also called GluR5-7), GluK4 (KA1) and GluK5 (KA2) subunits.
Identifier: GO:0032983
Parent terms: is a ionotropic glutamate receptor complex; is a potassium channel complex; is a sodium channel complex
